GO term: alpha,alpha-trehalase activity
Species: Bos taurus
Database: Gene Ontology annotations
Description: Catalysis of the reaction: alpha,alpha-trehalose + H2O = 2 D-glucose.
Identifier: GO:0004555
Parent terms: is a trehalase activity
Aspect: molecular function
Evidence codes: IBA biological aspect of ancestor; IEA electronic annotation

Genes annotated directly (1):
- TREH (trehalase): enables, IEA; IBA
